Organism: Xenopus laevis
Source: Alliance of Genome Resources disease annotations
Evidence codes: IEA electronic annotation

Associated genes (2):
- bmpr1a.S (bone morphogenetic protein receptor type 1A S homeolog): implicated via orthology, IEA based on BMPR1A (Hsa)
- bmpr1a.L (bone morphogenetic protein receptor type 1A L homeolog): implicated via orthology, IEA based on BMPR1A (Hsa)

Disease: hereditary mixed polyposis syndrome 2
A hereditary mixed polyposis syndrome that has material basis in heterozygous mutation in the BMPR1A gene on chromosome 10q23.2.
Identifier: DOID:0111686
Synonyms: HMPS2
Parent terms: is a autosomal dominant disease; is a hereditary mixed polyposis syndrome
